Mouse 364 Oligo
Mus musculus, Enrichr library Allen Brain Atlas 10x scRNA 2021

Set type: marker genes of a cell type
Resource: https://portal.brain-map.org/

Up-regulated or higher (318):
Hipk2, Mms19, Slc1a1, Smad7, Cdc26, Mapk8ip1, Cdk4, Fads1, Arpc1a, Cemip2, Ccser2, Specc1, Bicd2, Rcbtb1, Gkap1, Arhgap35, Txndc16, Tns3, Slc10a7, Malat1, Dicer1, Arhgef28, Ppp2r3a, Dram2, Cdk19,
Jam3, Acsl3, Elovl6, Ftl1-ps1, Atp6v0a2, Pnrc2, Sh3d19, Tubb4a, Nipa1, Secisbp2l, Hmgn2, Sh3gl3, Qki, Prex1, Myo6, Snx18, Mospd3, Efcab14, Sptssa, Npc2, Dnajc24, Marcksl1, Reep3, Ankrd28, Bach2,
Sppl2b, Cpox, Idi1, Adipor1, Tbc1d32, Shisal1, Gm4221, Pacs2, Dctn4, Dnajb2, Neo1, Metrn, Ell2, Mob3b, Zfp638, Nfasc, Tsc22d4, Fyn, Rab31, Ilk, Rap2a, Myo9b, Abca2, Marcks, Cd81,
Bace1, Npat, Sytl2, Gatm, Ctsl, Smox, Snapin, Cntn1, Rybp, Map6d1, Slc22a23, Fam107b, Pacrg, Aatk, Abhd17b, Psat1, Pim3, 5031439G07Rik, Pcyt2, Ncor2, Selenof, Chchd3, Slc44a1, Lamp1, Golga7,
Tm7sf3, Kat6a, Itgb1, Tbc1d14, Dcbld2, Magt1, Ldaf1, Slc6a8, Stx2, Rnf220, Dip2a, Ninj1, Mbp, Pdk3, Igsf3, Scd2, Elovl7, Rapgef1, Tmem165, Epn2, Samd4b, Slc35b2, Dcaf17, Ift46, Eml1,
Scarb2, Septin4, Pcbp4, Frmd4a, Atat1, Etv6, Dusp15, Serp1, Stmp1, Pdgfa, Ddr1, Dhcr24, Ppp1r16b, Fryl, Cnksr3, Igsf11, Mta3, Hip1r, Fbxo32, Hmgcs1, Eeig1, Lgi3, Cdk18, Agpat4, Ppp2r2a,
Bcan, Nras, Fibp, Hacd1, Urm1, Ss18, Zfp280c, Pus7, Kmt5a, Kcnj12, Fmnl2, Pdk2, Map4k4, Arhgap23, Peli1, Kndc1, Nbas, Lzts2, Gipc1, Cldnd1, Fbxo8, Gng12, Abl1, Dennd5a, Bpgm,
Ptch1, E2f3, Aph1a, Zfp521, Ciao2a, Arf4, Pde7a, Arid4b, Dip2b, Carmil1, Taldo1, Ftl1, Dnm2, Pigyl, Acsl1, Chd7, Tcta, Lcorl, Znrf1, Ptpn11, Ado, Erg28, Ldlr, Bcar1, Arhgef10l,
Adi1, Sirt2, Paqr4, Sema4d, Mpzl1, Ctnnal1, Nudt16l1, Cadm4, Pik3r3, Phc1, Smurf1, Snx15, Fnta, Mical3, Snx30, Mtf1, Ints6, Cilk1, P4hb, Creb3l2, E130308A19Rik, Rap1a, Ubl3, Map7d1, Jmy,
Polr3e, Chadl, Sh3glb1, Tor1aip2, Gnai3, Mapk3, Rnd2, Lgmn, Cyp51, D630045J12Rik, Rictor, Sema4f, Rdx, Llgl1, Cdyl, Wbp1, Jakmip3, Baz2b, Otud7b, Tmcc2, Zmat1, Tbcel, Ccnjl, Mapre1, Rnpepl1,
Cln8, Ttyh1, Tnfrsf21, Qdpr, Efnb3, 2610035D17Rik, Josd2, Ralgds, Degs1, Acat2, Mospd2, Tbc1d5, Fkbp9, Abcd3, Rras2, Pld1, Elavl3, Tspan2, Vps37a, Zfp740, Bdh1, Pals1, Ddit4, Fgfr2, Rell1,
Itch, Slc12a2, Agap1, Dazap1, Ppdpf, Gnb4, Marchf8, Ss18l2, Phlpp1, Ccnyl1, Hmgcr, Gtf2h1, Lamp2, Plekha1, Frmd4b, Map7, Capn5, Klhl5, Nfkbib, Steap2, Strn, Tmem141, Krcc1, Tet1, Tspan9,
Cyb5a, Cwc15, Lsm5, Tssc4, Myo18a, Dhcr7, Fasn, Amd1, Sema6a, Nckap5, Msmo1, Idh1, Phlda3, Ephb1, Csad, Gm28153, Rap2c, Cdk2ap1

Down-regulated or lower (650):
Use1, Nudt3, Arhgap26, Ap2a2, Eif5a, Myo5a, Dnaja2, Zc3h15, Cplx2, Cttnbp2, Luc7l3, Atp6v1c1, Tango2, Vmp1, Asic2, Snap47, Hsp90aa1, Asap1, Abhd12, Amph, Mir9-2hg, Gls, Tmem38a, Kcnip4, Kif3c,
Retreg2, Pdpk1, Cox5b, Atp5mc3, Btbd9, 1700030F04Rik, Atp5f1a, Stk25, Adgrl3, Rprd1a, Syn1, Cltb, Cplane1, Ggnbp2, Trappc9, Fam168b, Matr3, Stag1, Slc25a3, Hectd4, Bex3, Gtf2h5, Zc3h13, Vamp2, Ogt,
Dzip3, Mbd5, Myl12b, Mapk10, Celf2, Ahi1, Rapgef2, Gmcl1, Epm2aip1, Bri3, Itm2c, Strbp, Pip5k1a, Pbx1, Cnot6, Slc16a2, Rps9, Ttc19, Tsn, Borcs7, Pitpna, Cend1, Nr2c2, Rad23b, Nenf, Hp1bp3,
Cask, Hpf1, Hnrnph3, Ash1l, Ube2e1, Cntnap2, Cox14, Ap2b1, Cycs, Ube2q2, Lrp1b, Rabgef1, Atp6v1b2, Rpl34, Rsbn1, Sec62, Camk2a, Negr1, Nrg1, Dock3, Ncoa1, Cnrip1, Prrc2b, Myo9a, Tubb5,
Tcaf1, Elmod1, Orc5, Stxbp1, Ankrd12, Agtpbp1, Pebp1, Rabep1, Slc25a12, Rpl27-ps3, Marchf1, Slc25a4, Hsph1, Zfp106, Ppm1b, Azin1, Mdh1, Sh3bgrl3, Ppp6r2, Nemf, Trim44, Arpc2, Ranbp1, Paip1, Rpl5,
Rufy3, Eif4g3, Nrxn1, Tusc3, Hnrnpa0, Ndufs7, Cbx5, Srsf1, Ap2m1, Faf1, Polb, Tanc2, Rasal2, Zfp398, Mycbp2, Larp1, Taf1c, Pkm, Rpl37, Lpgat1, Rpl4, Gdi2, C2cd5, Smim10l1, Kif2a,
Ncoa7, Marchf6, Uhrf2, Mtpn, Ssbp2, Arid4a, Fus, Ndrg4, Dcaf7, Rps10, Arf3, Gria2, Rps15, Gm4131, Scamp1, Mrpl27, Mapk1, Fbxo9, Map7d2, Nav3, Psip1, Spaca7b, Rbm6, Nptn, Sgip1,
Rpl18a, Socs7, Smim13, Pi4ka, Acadl, Dtna, Mif, Tenm2, Ddx24, Mkln1, Rmdn1, Lrrtm4, Adam22, Calm3, Atp5pf, Pnisr, Drg1, Pfn2, Ppp1r2, Nucks1, Dnajc5, Atrx, Eif5b, Purb, Impact,
Set, 1500011B03Rik, Tsc22d1, Heph, Csmd1, Slc23a2, Rps19, Apc, Pclo, Rpl22l1, Hivep3, Abi2, Rps3a1, Tpi1, Tomm20, Gria4, Mapre3, Gm10036, Zyg11b, Tmx4, Setbp1, Ndufb5, Pum2, Eif4a2, Atp1b1,
Ndufb10, Syt1, Snap25, Atp6v0a1, Serbp1, Taok3, Kalrn, Braf, Rpl38, GM26848, GM26694, Efr3a, Araf, Nudcd3, Oxr1, Adgrl1, Chd9, Fam32a, Tmem222, Pds5b, Syne1, Pten, Slit3, Clasp1, Celf1,
Abhd18, AC149090.1, Npepps, Rpl35a, Wdr7, Rangap1, Pdcd4, B3galt1, Rbfox1, Ids, Scn8a, Atp6v1d, Atp5f1b, Nap1l5, Rpl35rt, Tuba1b, Atp5mc1, Ube3a, Sdha, Hspe1, Meg3, Cspp1, Got2, Rab39a, Nucleolin,
Ndufa6, Cbfa2t2, Ndufa5, Eef2, Bsg, Ube2w, Ipo8, Eef1g, Nrxn3, Grm7, Nfix, Arglu1, Smarca2, Hdac11, Nedd4l, Ttll7, Rpl11, Sptan1, Atp5f1d, Tspyl1, Vps13b, Pja2, Lncpint, Ppp3cb, Tacc1,
Insr, Rabgap1l, Atp6v1e1, Tceal9, Kmt2e, Pak3, Sh3gl2, Polr2m, Gabbr1, Huwe1, Ctnna2, Rnf14, Atp6v1f, Rps18-ps5, Cdadc1, Kcnq1ot1, Ntrk2, Pfdn2, Eloc, Zfr, Gabrb1, Zmat2, Skp1, Rpl24, Ensa,
Capza2, Ndufa8, Alkbh8, Dclk1, Hras, Psma1, Atxn10, R3hdm2, Hspa4, Nfe2l1, Macf1, Rnf187, Ssh2, Klhl7, Rps24, Prkar1a, Dnm1l, Rps17, Pnpla8, Coxfa4, Rps16, Ndufc1, Uqcrb, Sncb, Snrk,
Gabarapl1, Rpl37a, Snap91, Gnai1, Lrif1, Clta, Gnl3l, Cox5a, Rpl18, A230057D06Rik, Atp5if1, Dnajb6, Cox6b1, Wbp2, Spag9, Tcf4, Gm9493, Sub1, Zwint, Sbf2, Tbca, Ube2e2, Cpeb3, Ctnnd2, Atp8a1,
Bbln, Uqcc2, Rab3a, Dusp3, Ywhag, Zmynd11, Cstf3, Rtf1, Smarcc2, Tspan7, Stub1, Camta1, Xkr4, Mtcl1, Rpl3, Ugcg, Cox6c, Camk2n1, Atf2, Mllt11, Gng3, H2az1, Eif3h, Timm9, St13,
Adar, Ywhah, Ctxn1, Pgam1, Golgb1, Ddah1, Clstn1, Prkar1b, Cox7a2l, Sumf1, Atp2b1, Fam219a, Stmn1, Atp6v0e2, Khdc4, Chn1, Kras, Ralgapa1, Tenm4, Ghitm, Nop10, Cx3cl1, Appl1, Ppia, Ttc9b,
Hdac8, Arl3, GM47283, Rpl36, Syp, Iscu, Dlgap4, Grid1, Ndrg3, Thoc7, Tusc2, Atcay, Ip6k1, Ncor1, Rab6b, Fbxl17, Rpl9-ps6, Rps3, Kcnq5, Ociad1, Npm1, Golm2, Ctla4, Rps7, Dlg4,
Hint1, Gt(ROSA)26Sor, Prkcb, Epb41l3, Rpl30, Csnk1e, Mapk8, BC029722, Itfg1, Naa20, Hspa4l, Ncdn, Srsf7, Atp6v1g2, Nsd2, Ccdc88a, Pcnp, Akap11, Pomp, Rpl23, Ppig, Ppm1a, Tomm70a, Tmem132b, Prkaca,
Kmt2a, Prkce, Fbxw7, Pak1, Pfdn5, Sarnp, Elof1, Tspyl4, Eml6, Hdgfl3, Zmym4, Syngr1, Bsn, Tia1, Rps4x, Rock2, Slc6a1, Rps6, Ppp2r5c, Ypel3, Ccdc124, Map4, Rnf227, Itsn1, Nrg3,
Mef2a, Evl, Kifap3, Hnrnpa3, Klc1, Rpl27a, Mprip, Purg, Gpm6b, Sort1, Nap1l1, Rps11, Cltc, Tmem178b, Usp9x, Rpl8, Vamp4, Jak1, Snx27, Dennd1a, Tnrc6c, Oip5os1, Acer3, Arpc5l, Map2,
Eif1ax, Pdap1, Rps20, Cdk17, Atp5mg, Cyfip2, Hnrnpa1, Rnf11, Igf2bp3, Rpl17, Higd2a, Cox7c, Wbp4, Rgs7, Mob4, Gpm6a, Adgrb3, Spock2, Snhg11, Dmd, Basp1, Eif3f, Scoc, Pkig, Olfm1,
Flywch1, Pura, Vezt, Vti1b, Lnpep, Oaz2, Vdac1, Selenom, Map1lc3a, Rpl21, Herc1, Uqcrh, Helz, Mef2c, Taok1, Macrod2, Ttc14, Dab1, Vdac2, Ahcyl2, Ppp2r2c, Cox7a2, Cpe, Mapk8ip3, Dnajc6,
Napb, Rrp1, Bmyc, Rtraf, Aak1, Ylpm1, Ndufb3, Clvs1, Aldoa, Clock, Ppme1, Srp9, Snca, Fbxw2, Actr2, Wasl, Nfib, Ank2, Prkacb, Pcsk1n, Smap2, Rundc3a, Pcmt1, Cds2, Synj1,
Bmpr2, Astn2, Rpl10a, Dennd5b, Cfdp1, Kansl1, Zranb2, Ttc3, Coa3, Dnm1, Bex2, Aftph, Uqcr10, Tpm3, Tmem191, Rpl7, Atp6v1a, Sumo1, Cox7b, Nsf, Vps41, Micu3, Klhdc10, Rps18, B4galt6,
Anp32a, Kcnd2, Ap1s1, Eid1, Rheb, Ndufb9, Ncald, Ndufa10, Trim2, Tspan5, Calm2, Hnrnpul2, Ppp1r9a, Trappc6b, Chd3, Cisd1, Tsc1, Eef1b2, Rps5, Otub1, G3bp2, Ptms, Map2k4, Iqsec1
